# cervical cancer metastasis

Organism: Homo sapiens
Source: DisGeNET, all sources
Class: Neoplastic Process

Score below 0.1, mostly text-mined (35):
VEGFC VEGFA AKT1 BMP1 CD36 EGFR GPX2 FOXA1 LCN2 LOXL2 SMAD3 MSN YBX1 PRCP MAPK3 PTK2 TCF7L2 TCF12 TGFB1 XPNPEP2 AKR1C3 ROCK2 OLFM4 ATAD2 PGPEP1
CTHRC1 MALAT1 MIR100HG MIR130A MIR204 MIR212 MIR638 HOTAIR MIR5047 CASC9

UMLS: C0742132
